Organism: Xenopus laevis
Source: Gene Ontology annotations
Aspect: molecular function
Evidence codes: IEA electronic annotation; ISS sequence or structural similarity

Genes annotated directly (1):
- sacm1l.L: enables, ISS; IEA

GO term: phosphatidylinositol-4-phosphate phosphatase activity
Catalysis of the reaction: a 1,2-diacyl-sn-glycero-3-phospho-(1D-myo-inositol 4-phosphate) + H2O = a 1,2-diacyl-sn-glycero-3-phospho-(1D-myo-inositol) + phosphate.
Identifier: GO:0043812
Synonyms: phosphatidylinositol 4-phosphate phosphatase activity
Parent terms: is a phosphatidylinositol phosphate 4-phosphatase activity; is a phosphatidylinositol monophosphate phosphatase activity
